protein processing involved in protein targeting to mitochondrion (GO:0006627)
Drosophila melanogaster, FlyEnrichr library GO Biological Process GeneRIF

Set type: genes linked to the term through PubMed papers that mention both

Genes (10):
cathD, grim, hid, Hsp22, Opa1, park, Pink1, rho-7, rpr, Suv3
